microRNA set: AI504432
Species: Mus musculus
Database: miEAA, miRTarBase mature

microRNAs (1):
- mmu-miR-9-5p
